EDRF1 (Homo sapiens): relations recorded in MSigDB transcription factor motif sets

EDRF1 has its expression controlled by CDC5L; E2F1; ELK1; FOXA1; GABPA; GABPB2.